GO term: replication fork
Species: Aspergillus nidulans FGSC A4
Database: Gene Ontology annotations
Description: The Y-shaped region of a replicating DNA molecule, resulting from the separation of the DNA strands and in which the synthesis of new strands takes place. Also includes associated protein complexes.
Identifier: GO:0005657
Parent terms: is a cellular anatomical structure; part of chromosome
Child terms with annotated genes: DNA replication factor C complex (5); replisome (12); nuclear replication fork (24)
Aspect: cellular component
Evidence codes: IBA biological aspect of ancestor; IEA electronic annotation

Genes annotated directly (6):
- ANIA_07325 (DNA-directed DNA polymerase delta POL3): located in, IEA
- ANIA_06728 (uncharacterized protein): is active in, IBA
- ANIA_04678 (DNA-directed DNA polymerase eta): is active in, IBA
- ANIA_04161 (SOS response-associated peptidase): is active in, IBA
- ANIA_10322 (putative Rad51 family DNA repair protein): is active in, IBA | located in, IEA
- chl1 (DNA helicase): located in, IEA

Further genes annotated to more specific terms (29):
psf1, ANIA_02491, tof1, ANIA_10470, ANIA_10635, mus81, ANIA_00260, ANIA_07423, pif1, npl4, ANIA_02969, ANIA_03033, ANIA_06517, ANIA_00582, ANIA_02446, ANIA_06303, ANIA_06977, ANIA_06827, ANIA_08064, ANIA_07994, ANIA_10755, ANIA_00228, ANIA_06070, ANIA_10497, ANIA_10855,
ANIA_04959, ANIA_06300, ANIA_05992, ANIA_07308
